egfrmediated
Homo sapiens, Harmonizome dataset GeneRIF Biological Term Annotations

Set type: biological term
Association: gene-biological term associations from literature-supported statements describing functions of genes
Measurement: association by literature curation

Genes (21):
- ADAM17 (ADAM metallopeptidase domain 17)
- AKT1 (AKT serine/threonine kinase 1)
- CDKN1A (cyclin dependent kinase inhibitor 1A)
- EGF (epidermal growth factor)
- EGFR (epidermal growth factor receptor)
- GRK2 (G protein-coupled receptor kinase 2)
- IGF2BP3 (insulin like growth factor 2 mRNA binding protein 3)
- MAPK1 (mitogen-activated protein kinase 1)
- MAPK3 (mitogen-activated protein kinase 3)
- MARCKS (myristoylated alanine rich protein kinase C substrate)
- MIR206 (microRNA 206)
- MIR542 (microRNA 542)
- MUC5AC (mucin 5AC, oligomeric mucus/gel-forming)
- PRKDC (protein kinase, DNA-activated, catalytic subunit)
- PTK2 (protein tyrosine kinase 2)
- PTPRE (protein tyrosine phosphatase receptor type E)
- PTPRF (protein tyrosine phosphatase receptor type F)
- RIN1 (Ras and Rab interactor 1)
- SNAI2 (snail family transcriptional repressor 2)
- SRC (SRC proto-oncogene, non-receptor tyrosine kinase)
- TNC (tenascin C)
